# postsynaptic neurotransmitter receptor endocytosis

Organism: Homo sapiens
Source: Harmonizome dataset SynGO Synaptic Gene Annotations
Set type: biological term
Association: gene-biological terms associations from curated gene annotations
Measurement: association by literature curation

Genes (11):
- AP2B1 (adaptor related protein complex 2 subunit beta 1)
- AP2M1 (adaptor related protein complex 2 subunit mu 1)
- AP2S1 (adaptor related protein complex 2 subunit sigma 1)
- AP3M1 (adaptor related protein complex 3 subunit mu 1)
- CALY (calcyon neuron specific vesicular protein)
- EPS15 (epidermal growth factor receptor pathway substrate 15)
- MYO6 (myosin VI)
- RAB11FIP5 (RAB11 family interacting protein 5)
- RAB5A (RAB5A, member RAS oncogene family)
- SH3GLB2 (SH3 domain containing GRB2 like, endophilin B2)
- TMUB1 (transmembrane and ubiquitin like domain containing 1)
